Melanoma, Cloudman S91
Homo sapiens, DisGeNET, all sources

UMLS: C0009075
Class: Neoplastic Process; Experimental Model of Disease

Score 0.3 or more (7):
- BRAF (B-Raf proto-oncogene, serine/threonine kinase)
- CALR (calreticulin)
- IFNB1 (interferon beta 1)
- PTEN (phosphatase and tensin homolog)
- PXN (paxillin)
- KDM1A (lysine demethylase 1A)
- KDM4C (lysine demethylase 4C)
